Gene list: Yaba-like disease virus 48L protein (gene: 48L)
Species: Homo sapiens
Database: Enrichr library Virus-Host PPI P-HIPSTer 2020
Set type: human proteins that interact, or are predicted to interact, with a virus or viral protein
Resource: http://phipster.org/

Genes (47):
- SRC (SRC proto-oncogene, non-receptor tyrosine kinase)
- RPS27A (ribosomal protein S27a)
- HSP90AA1 (heat shock protein 90 alpha family class A member 1)
- GRB2 (growth factor receptor bound protein 2)
- UBA52 (ubiquitin A-52 residue ribosomal protein fusion product 1)
- ELAVL1 (ELAV like RNA binding protein 1)
- ARHGEF4 (Rho guanine nucleotide exchange factor 4)
- CDK2 (cyclin dependent kinase 2)
- MSN (moesin)
- STAT3 (signal transducer and activator of transcription 3)
- TARS1 (threonyl-tRNA synthetase 1)
- USP48 (ubiquitin specific peptidase 48)
- SUMO2 (small ubiquitin like modifier 2)
- CSNK2A1 (casein kinase 2 alpha 1)
- UBB (ubiquitin B)
- FN1 (fibronectin 1)
- YWHAE (tyrosine 3-monooxygenase/tryptophan 5-monooxygenase activation protein epsilon)
- KIR3DS1 (killer cell immunoglobulin like receptor, three Ig domains and short cytoplasmic tail 1)
- YWHAZ (tyrosine 3-monooxygenase/tryptophan 5-monooxygenase activation protein zeta)
- GSK3B (glycogen synthase kinase 3 beta)
- UBC (ubiquitin C)
- YWHAB (tyrosine 3-monooxygenase/tryptophan 5-monooxygenase activation protein beta)
- SFN (stratifin)
- BAG6 (BAG cochaperone 6)
- BAG3 (BAG cochaperone 3)
- HSPA5 (heat shock protein family A (Hsp70) member 5)
- PFAS (phosphoribosylformylglycinamidine synthase)
- RAD23B (RAD23 nucleotide excision repair protein B)
- YWHAQ (tyrosine 3-monooxygenase/tryptophan 5-monooxygenase activation protein theta)
- APP (amyloid beta precursor protein)
- TRIM28 (tripartite motif containing 28)
- STAT1 (signal transducer and activator of transcription 1)
- ESR1 (estrogen receptor 1)
- YWHAH (tyrosine 3-monooxygenase/tryptophan 5-monooxygenase activation protein eta)
- SQSTM1 (sequestosome 1)
- ISG15 (ISG15 ubiquitin like modifier)
- SUMO1 (small ubiquitin like modifier 1)
- CD8A (CD8 subunit alpha)
- UBD (ubiquitin like modifier D)
- EZR (ezrin)
- SUMO3 (small ubiquitin like modifier 3)
- BRCA1 (BRCA1 DNA repair associated)
- NEDD8 (NEDD8 ubiquitin like modifier)
- YWHAG (tyrosine 3-monooxygenase/tryptophan 5-monooxygenase activation protein gamma)
- TRIB3 (tribbles pseudokinase 3)
- ATM (ATM serine/threonine kinase)
- EP300 (EP300 lysine acetyltransferase)
